Set: RCAN1
Species: Homo sapiens
Database: Harmonizome dataset Pathway Commons Protein-Protein Interactions
Description: regulator of calcineurin 1. The protein encoded by this gene interacts with calcineurin A and inhibits calcineurin-dependent signaling pathways, possibly affecting central nervous system development. This gene is located in the minimal candidate region for the Down syndrome phenotype, and is overexpressed in the brain of Down syndrome fetuses. Chronic overexpression of this gene may lead to neurofibrillary tangles such as those associated with Alzheimer disease. Alternative splicing results in multiple transcript variants. [provided by RefSeq, Nov 2013] (NCBI Entrez Gene Database, 1827)
Link: http://www.ncbi.nlm.nih.gov/gene/1827
Set type: interacting protein
Association: protein-protein associations from low-throughput or high-throughput protein-protein interaction data
Measurement: association by data aggregation

Genes (21):
APP, BTRC, CAPN1, DYRK1A, FBXW11, FBXW4, GSK3B, HSP90AA1, IRAK1, MAP3K3, MAPK3, NEDD8, PPP3CA, PPP3CB, PRKACB, RAF1, STAT2, TOLLIP, TRAF6, UBC, UXT
